Organism: Homo sapiens
Source: miEAA, GO Annotations indirect mature

microRNAs (153):
hsa-miR-3187-3p, hsa-miR-4747-5p, hsa-miR-4446-3p, hsa-miR-218-5p, hsa-miR-520c-3p, hsa-miR-146b-5p, hsa-miR-4753-5p, hsa-miR-302c-3p, hsa-miR-4725-5p, hsa-miR-200b-5p, hsa-miR-6763-5p, hsa-miR-3074-5p, hsa-miR-4677-3p, hsa-miR-3183, hsa-miR-6808-3p, hsa-miR-455-3p, hsa-miR-6847-5p, hsa-miR-592, hsa-miR-4721, hsa-miR-4796-3p, hsa-miR-2467-3p, hsa-miR-6769b-5p, hsa-miR-4687-3p, hsa-miR-331-5p, hsa-miR-4260,
hsa-miR-6881-5p, hsa-miR-3124-3p, hsa-miR-548d-3p, hsa-miR-155-5p, hsa-miR-2054, hsa-miR-548z, hsa-miR-4640-5p, hsa-miR-221-3p, hsa-miR-526b-3p, hsa-miR-568, hsa-miR-577, hsa-miR-654-5p, hsa-miR-2278, hsa-miR-6769a-5p, hsa-miR-483-5p, hsa-miR-6778-5p, hsa-miR-3650, hsa-miR-6509-5p, hsa-miR-6816-3p, hsa-miR-1233-5p, hsa-miR-6733-3p, hsa-miR-340-5p, hsa-miR-519d-3p, hsa-miR-607, hsa-miR-597-5p,
hsa-miR-4722-5p, hsa-miR-302b-3p, hsa-miR-764, hsa-miR-375-3p, hsa-miR-6762-5p, hsa-miR-1304-3p, hsa-miR-124-3p, hsa-miR-3934-5p, hsa-miR-6845-5p, hsa-miR-3121-5p, hsa-miR-6780b-5p, hsa-miR-4723-3p, hsa-miR-20b-5p, hsa-miR-200c-3p, hsa-miR-6508-3p, hsa-miR-512-3p, hsa-miR-302a-3p, hsa-miR-4725-3p, hsa-miR-501-5p, hsa-miR-1227-5p, hsa-miR-7152-5p, hsa-miR-4520-2-3p, hsa-miR-504-5p, hsa-miR-101-3p, hsa-miR-302d-3p,
hsa-miR-128-2-5p, hsa-miR-6499-3p, hsa-miR-128-1-5p, hsa-miR-548ah-5p, hsa-miR-5590-3p, hsa-miR-6768-3p, hsa-miR-6867-5p, hsa-miR-125a-3p, hsa-miR-31-3p, hsa-miR-122-5p, hsa-miR-6131, hsa-miR-5196-5p, hsa-miR-520b-3p, hsa-miR-520d-3p, hsa-miR-2110, hsa-miR-373-3p, hsa-miR-541-3p, hsa-miR-6807-5p, hsa-miR-133a-5p, hsa-miR-4456, hsa-miR-7973, hsa-miR-3613-3p, hsa-miR-548bb-3p, hsa-miR-93-5p, hsa-miR-4779,
hsa-miR-504-3p, hsa-miR-372-3p, hsa-miR-6810-5p, hsa-miR-20a-5p, hsa-miR-142-5p, hsa-miR-5583-3p, hsa-miR-1252-3p, hsa-miR-6857-5p, hsa-miR-7978, hsa-miR-3646, hsa-miR-548h-3p, hsa-miR-185-5p, hsa-miR-6877-5p, hsa-miR-4517, hsa-miR-138-5p, hsa-miR-6769b-3p, hsa-miR-106a-5p, hsa-miR-106b-5p, hsa-miR-450a-2-3p, hsa-miR-4520-3p, hsa-miR-4529-5p, hsa-miR-520e-3p, hsa-miR-200b-3p, hsa-miR-17-5p, hsa-miR-3609,
hsa-miR-6800-3p, hsa-miR-520a-3p, hsa-miR-493-3p, hsa-miR-4271, hsa-miR-6818-5p, hsa-miR-4726-5p, hsa-miR-7110-3p, hsa-miR-548ac, hsa-miR-133b, hsa-miR-4675, hsa-miR-3678-3p, hsa-miR-146a-5p, hsa-miR-493-5p, hsa-miR-490-3p, hsa-miR-92a-2-5p, hsa-miR-302e, hsa-miR-3150a-3p, hsa-miR-3974, hsa-miR-1914-5p, hsa-miR-4741, hsa-miR-591, hsa-miR-4519, hsa-miR-1-3p, hsa-miR-320c, hsa-miR-483-3p,
hsa-miR-3936, hsa-miR-5572, hsa-miR-31-5p

microRNA set: skeletal muscle satellite cell migration (GO:1902766)
